Gene list: Respiratory Syncytial Virus Infection Pathway
Species: Homo sapiens
Database: Harmonizome dataset Reactome Pathways 2024
Link: https://reactome.org/PathwayBrowser/#/R-HSA-9820952
Set type: pathway
Association: protein-pathway associations from curated pathways
Measurement: association by literature curation

Genes (120):
AGRN, ARIH1, BCAP31, BECN1, CCNC, CD14, CD209, CDK19, CDK8, CLEC4M, CREBBP, CSNK2A1, CSNK2A2, CSNK2B, CUL5, CX3CR1, EGFR, EIF2AK2, ELOB, ELOC, EP300, FURIN, GPC1, GPC2, GPC3,
GPC4, GPC5, GPC6, H2BC15, HERC5, HSP90AA1, HSP90AB1, HSPA8, HSPG2, IFIH1, IFNA1, IFNA10, IFNA14, IFNA16, IFNA17, IFNA2, IFNA21, IFNA4, IFNA5, IFNA6, IFNA7, IFNA8, IFNAR1, IFNAR2, IFNB1,
IGF1R, IRF3, ISG15, JAK1, LY96, MAP1B, MAVS, MED1, MED10, MED11, MED12, MED13, MED13L, MED14, MED15, MED16, MED17, MED18, MED19, MED20, MED21, MED22, MED23, MED24, MED25,
MED26, MED27, MED28, MED29, MED30, MED31, MED4, MED6, MED7, MED8, MED9, NUCLEOLIN, OAS2, OCA2, PPP1CA, PPP1CB, PPP1CC, RAB5A, RAB5B, RAB5C, RBX1, RIGI, RPS27A, SDC1, SDC2,
SDC3, SDC4, SEC11A, SEC11C, SPCS1, SPCS2, SPCS3, STAT2, TLR2, TLR3, TLR4, TLR6, TLR7, TRIM25, TYK2, UBA52, UBB, UBC, UBE2L6, XPO1
